Organism: Homo sapiens
Source: ChEA3 tissue library, osteoblast
Content: genes co-expressed with the factor in samples of this tissue

Co-expressed genes (300):
GRPEL2, ORC5, LRATD1, KLHL8, RBM45, ZCCHC7, ZNF586, WDR5B, INTS10, PANK1, TMEM33, ZNF518B, GDI2, ZNF613, KAT14, OXNAD1, ASTE1, COP1, ZNF286A, LNX2, NUTM2B, ZNF551, RIMBP3, C21orf91, SRFBP1,
ZBTB24, RP11-288K12.1, RP11-777B9.5, TAS2R64P, FOCAD, SLC25A32, DSE, AC079807.3, NOL10, ZZZ3, GAPDHP54, ZNF564, ZNF786, FAM216B, ZNF813, COPA, CADPS2, TMED2, CDC42SE2, ATAD2B, RNF34, FAM114A2, RP11-211A18.1, ZNF35, TARS1,
RP11-768G7.1, MTRNR2L11, SOAT1, ABCC4, SLCO4C1, CDC42, TMED11P, RPN1, RP11-701H24.9, ACTR8, AC069063.2, CHL1, USP17L7, ENPP7P12, ZSCAN31, RP11-124L9.1, ZNF484, TET2, RBBP5, SMG1P4, ZNF407, CTD-2278B20.1, SNRPCP17, RP11-167P22.4, RP11-731D1.3,
HEATR3, AC013286.1, PIGQP1, CTA-298G8.2, RP11-274E6.1, TAS2R13, LINS1, CTC-463N11.1, C2orf42, RPSAP57, DDX3P2, ZNF75BP, RP11-1236K1.8, ZNF845, OR12D3, RP11-475D10.5, RP11-182I10.2, ARFGEF2, FAM133CP, RP11-180I4.1, HNRNPA1P29, QRSL1P3, ZNF644, ZNF69, UTP20,
SAYSD1, ZNF33B, TMX2P1, MTRNR2L12, TAS2R15P, TRMT112P2, AC005730.2, AC019178.3, AC090960.1, AC117490.2, AP001187.11, ATG3P1, BOD1P1, BOLA3P1, XTBD1P1, COX6CP11, CR769776.3, CR848007.5, CTA-85E5.7, CTD-2183H9.7, CTD-2269E23.3, CTD-2314B22.2, CTD-2336O2.4, DDX39BP1, DEFA10P,
EI24P1, IGHV3OR16-10, IGHVIII-13-1, IGKV1OR2-2, IQCF6, KB-226F1.5, LA16C-4G1.4, LL22NC03-30E12.13, LSM1P2, MED28P5, MICOS10P2, MRPL42P3, MRPS35P3, MTCO2P24, MTCO2P33, MTCO3P1, NDUFS5P1, NENFP3, OR2AF1P, OR4G11P, OR6W1P, PIGPP4, PLCE1P1, RANP2, RP1-172N19.4,
RP1-188K17.2, RP1-21P18.1, RP11-1081K18.1, RP11-1113L8.7, RP11-1114A5.6, RP11-114N19.5, RP11-11A5.1, RP11-1259L22.2, RP11-140C18.2, RP11-1J4.1, RP11-216M21.8, RP11-231C14.5, RP11-247C2.1, RP11-287J9.1, RP11-344N17.6, RP11-346K17.3, RP11-402P6.2, RP11-438N5.4, RP11-443B9.1, RP11-449I17.9, RP11-454K7.2, RP11-45J1.1, RP11-479G22.7, RP11-480D4.5, RP11-48B3.2,
RP11-50I19.1, RP11-510M2.8, RP11-579O24.1, RP11-611O2.6, RP11-638D14.1, RP11-680E19.2, RP11-895M11.2, RP11-90P16.1, RP13-210D15.1, RP4-785J1.1, RP5-859I17.2, RPL37P3, RPL39P28, RPL5P16, RPS15AP34, RPS3P1, SFR1P2, SNX18P24, SOX5P1, SPTLC1P2, SSR1P1, TRAJ26, TRAJ30, TRBV7-6, TRBV7-9,
TXNP2, WBP1LP3, XXBAC-BPGBPG34I8.2, ZNRF2P3, WBP1LP5, NSUN3, ANAPC10P1, ATR, OPA1, GJA1, MGA, GNG10P1, H3-7, NLGN4X, MCPH1, CMTM6, RP11-613H2.1, NBN, FANCF, ZNF627, RP11-530N7.2, MAP1LC3BP1, H2BC10, PWWP2A, RMC1,
CDYL, CTD-2623H2.7, ATE1, RIOX2, GAN, CTC-527H23.1, KIAA0825, ANGPTL3, PIGM, RP11-673D15.7, FZD3, GS1-165B14.2, FOXN2, MID1IP1, ASCC3, HYCC1, KRT18P12, RSU1P3, CBX5P1, TAS2R30, H2BC13, RP11-430H12.2, OR10J9P, CXCR6, CCDC150P1,
AC093084.1, NBAS, ZNF184, UBE2V2P2, KLF12, CUL5, B3GALNT1P1, H3C12, ZNF322, OR1L1, RP1-192P9.1, OR2A1, H2AC4, H2AC13, ZNF552, DCAF13P3, RP11-1415C14.3, AL358113.1, AC006994.1, DDX31, RP11-603K19.1, RP11-206L10.8, ZSCAN12, SRPRB, RP11-486G15.1,
SEC23A, ZNF324B, EIF4E2P1, CKMT2, ZNF415P1, CLASP2, RP11-193I22.2, WDR36, SMAD1, CA13, RP11-674I16.1, SETMAR, PARG, EIF1AD, BLID, FASTKD2, TNPO1P1, AC083875.2, ZNF324, RPS26P5, OR3D1P, MTRNR2L13, TMEM14EP, TENM4, RP11-19G24.2

Transcription factor: ZNF485 (zinc finger protein 485)
